# papillary renal cell carcinoma

Organism: Caenorhabditis elegans
Source: Alliance of Genome Resources disease annotations
Evidence codes: IEA electronic annotation

A renal cell carcinoma that is characterized by the development of multiple, bilateral papillary renal tumors.

Associated genes (2):
- F11E6.8 (Protein kinase domain-containing protein;Serine-threonine/tyrosine-protein kinase catalytic domain-containing protein): implicated via orthology, IEA based on MET (Hsa)
- prcc-1 (Proline-rich protein PRCC): implicated via orthology, IEA based on PRCC (Hsa)

Identifier: DOID:4465
Synonyms: chromophil carcinoma of kidney; papillary kidney carcinoma; papillary renal cell carcinoma 1; PAPILLARY RENAL CELL CARCINOMA TYPE 1; RCCP1; sporadic papillary renal cell carcinoma
Parent terms: is a papillary carcinoma; is a renal cell carcinoma
